Organism: Homo sapiens
Source: DrugCentral

Targets (40):
- KCNA7 (potassium voltage-gated channel subfamily A member 7): blocker; mechanism of action; ion channel
- KCNH7 (potassium voltage-gated channel subfamily H member 7): blocker; mechanism of action; ion channel
- KCNC1 (potassium voltage-gated channel subfamily C member 1): blocker; mechanism of action; ion channel
- KCNC4 (potassium voltage-gated channel subfamily C member 4): blocker; mechanism of action; ion channel
- KCNS2 (potassium voltage-gated channel modifier subfamily S member 2): blocker; mechanism of action; ion channel
- KCNG1 (potassium voltage-gated channel modifier subfamily G member 1): blocker; mechanism of action; ion channel
- KCNA5 (potassium voltage-gated channel subfamily A member 5): blocker; mechanism of action; ion channel
- KCNV1 (potassium voltage-gated channel modifier subfamily V member 1): blocker; mechanism of action; ion channel
- KCNH6 (potassium voltage-gated channel subfamily H member 6): blocker; mechanism of action; ion channel
- KCNH1 (potassium voltage-gated channel subfamily H member 1): blocker; mechanism of action; ion channel
- KCNS3 (potassium voltage-gated channel modifier subfamily S member 3): blocker; mechanism of action; ion channel
- KCNC3 (potassium voltage-gated channel subfamily C member 3): blocker; mechanism of action; ion channel
- KCND2 (potassium voltage-gated channel subfamily D member 2): blocker; mechanism of action; ion channel
- KCNA10 (potassium voltage-gated channel subfamily A member 10): blocker; mechanism of action; ion channel
- KCNG3 (potassium voltage-gated channel modifier subfamily G member 3): blocker; mechanism of action; ion channel
- KCND3 (potassium voltage-gated channel subfamily D member 3): blocker; mechanism of action; ion channel
- KCNB1 (potassium voltage-gated channel subfamily B member 1): blocker; mechanism of action; ion channel
- KCNH2 (potassium voltage-gated channel subfamily H member 2): blocker; mechanism of action; ion channel
- KCNQ2 (potassium voltage-gated channel subfamily Q member 2): blocker; mechanism of action; ion channel
- KCNV2 (potassium voltage-gated channel modifier subfamily V member 2): blocker; mechanism of action; ion channel
- KCNA2 (potassium voltage-gated channel subfamily A member 2): blocker; mechanism of action; ion channel
- KCNQ3 (potassium voltage-gated channel subfamily Q member 3): blocker; mechanism of action; ion channel
- KCNB2 (potassium voltage-gated channel subfamily B member 2): blocker; mechanism of action; ion channel
- KCNQ5 (potassium voltage-gated channel subfamily Q member 5): blocker; mechanism of action; ion channel
- KCND1 (potassium voltage-gated channel subfamily D member 1): blocker; mechanism of action; ion channel
- KCNF1 (potassium voltage-gated channel modifier subfamily F member 1): blocker; mechanism of action; ion channel
- KCNG2 (potassium voltage-gated channel modifier subfamily G member 2): blocker; mechanism of action; ion channel
- KCNA1 (potassium voltage-gated channel subfamily A member 1): blocker; mechanism of action; ion channel
- KCNA6 (potassium voltage-gated channel subfamily A member 6): blocker; mechanism of action; ion channel
- KCNQ4 (potassium voltage-gated channel subfamily Q member 4): blocker; mechanism of action; ion channel
- KCNH5 (potassium voltage-gated channel subfamily H member 5): blocker; mechanism of action; ion channel
- KCNG4 (potassium voltage-gated channel modifier subfamily G member 4): blocker; mechanism of action; ion channel
- KCNA4 (potassium voltage-gated channel subfamily A member 4): blocker; mechanism of action; ion channel
- KCNH4 (potassium voltage-gated channel subfamily H member 4): blocker; mechanism of action; ion channel
- KCNH8 (potassium voltage-gated channel subfamily H member 8): blocker; mechanism of action; ion channel
- KCNS1 (potassium voltage-gated channel modifier subfamily S member 1): blocker; mechanism of action; ion channel
- KCNC2 (potassium voltage-gated channel subfamily C member 2): blocker; mechanism of action; ion channel
- KCNQ1 (potassium voltage-gated channel subfamily Q member 1): blocker; mechanism of action; ion channel
- KCNH3 (potassium voltage-gated channel subfamily H member 3): blocker; mechanism of action; ion channel
- KCNA3 (potassium voltage-gated channel subfamily A member 3): blocker; mechanism of action; ion channel

Compound: amifampridine
